# G alpha (s) signalling events

Organism: Homo sapiens
Source: Harmonizome dataset Reactome Pathways 2014
Set type: pathway

Genes (126):
MC1R, TSHB, INSL3, PDE3A, GNAT3, TSHR, ADCY1, AVPR2, PDE4A, CRHR2, ADM, PTGER4, PDE11A, PTH2, TAAR9, LHCGR, TAAR3P, GNB2, ADCY4, PDE1A, PDE2A, GHRH, RAMP1, PTH1R, TAAR2,
HTR6, ADM2, POMC, GNAZ, PTH, GNG3, ADCY7, PDE4C, PDE4B, GNG10, ADRB3, ADCY2, MC4R, VIP, NPSR1, GNAI3, MC3R, PTH2R, GNG8, RLN3, TAAR5, VIPR2, SCTR, NPS, RLN2,
PDE8A, ADORA2B, RAMP3, ADORA2A, GNG11, HRH2, ADCY6, GNG7, PDE4D, FSHB, PDE3B, GNGT1, CALCRL, FSHR, PDE7B, HTR4, HTR7, GHRHR, MC5R, GNB5, GNAI2, TAAR8, GNB4, ADCY8, GLP2R,
CALCA, GNG13, DRD5, GNG12, PTGER2, GIP, GNG5, GNB1, CGA, ADCYAP1R1, PTHLH, GNG2, ADCYAP1, ADCY3, TAAR1, GNAS, TAAR6, CRH, PTGIR, P2RY11, PDE7A, IAPP, VIPR1, ADRB2, ADCY5,
GPBAR1, GNGT2, GLP1R, CALCR, GNG4, PDE10A, GCG, AVP, GCGR, MC2R, SCT, RAMP2, PTGDR, ADCY9, RXFP1, RXFP2, GNAI1, CRHR1, PDE1B, DRD1, ADRB1, CALCB, GIPR, GNB3, PDE8B,
LHB

Link: http://www.reactome.org/PathwayBrowser/#/R-HSA-418555
